GCNT7
Homo sapiens, Harmonizome dataset Pathway Commons Protein-Protein Interactions

glucosaminyl (N-acetyl) transferase family member 7.  (NCBI Entrez Gene Database, 140687)

Link: http://www.ncbi.nlm.nih.gov/gene/140687
Set type: interacting protein
Association: protein-protein associations from low-throughput or high-throughput protein-protein interaction data
Measurement: association by data aggregation

Genes (18):
MUC13 MUC16 MUC20 MUC21 MUC6 MUC1 MUC17 MUC19 MUC5B MUC2 MUC15 MUC3A MUC5AC MUC7 MUC4 MUC3B MUCL1 MUC12
